Toll Like Receptor 4 (TLR4) Cascade R-HSA-166016
Homo sapiens, Enrichr library Reactome 2022

Set type: genes taking part in a curated pathway
Resource: https://reactome.org/download-data

Genes (140):
- CREB1 (cAMP responsive element binding protein 1)
- MAPKAPK3 (MAPK activated protein kinase 3)
- BIRC2 (baculoviral IAP repeat containing 2)
- TMED7-TICAM2 (TMED7-TICAM2 readthrough)
- PELI2 (pellino E3 ubiquitin protein ligase family member 2)
- BIRC3 (baculoviral IAP repeat containing 3)
- N4BP1 (NEDD4 binding protein 1)
- PELI3 (pellino E3 ubiquitin protein ligase family member 3)
- MAP2K3 (mitogen-activated protein kinase kinase 3)
- MAPK11 (mitogen-activated protein kinase 11)
- LBP (lipopolysaccharide binding protein)
- PPP2R5D (protein phosphatase 2 regulatory subunit B'delta)
- BTK (Bruton tyrosine kinase)
- RIPK3 (receptor interacting serine/threonine kinase 3)
- TRAF6 (TNF receptor associated factor 6)
- PPP2R1B (protein phosphatase 2 scaffold subunit Abeta)
- UBE2D1 (ubiquitin conjugating enzyme E2 D1)
- MAPK14 (mitogen-activated protein kinase 14)
- TIRAP (TIR domain containing adaptor protein)
- DNM3 (dynamin 3)
- CHUK (component of inhibitor of nuclear factor kappa B kinase complex)
- IRAK1 (interleukin 1 receptor associated kinase 1)
- CD36 (CD36 molecule (CD36 blood group))
- UBC (ubiquitin C)
- NFKBIB (NFKB inhibitor beta)
- NKIRAS1 (NFKB inhibitor interacting Ras like 1)
- FGA (fibrinogen alpha chain)
- MYD88 (MYD88 innate immune signal transduction adaptor)
- UBE2N (ubiquitin conjugating enzyme E2 N)
- HMGB1 (high mobility group box 1)
- NFKB2 (nuclear factor kappa B subunit 2)
- S100A9 (S100 calcium binding protein A9)
- FBXW11 (F-box and WD repeat domain containing 11)
- PELI1 (pellino E3 ubiquitin protein ligase 1)
- IRAK4 (interleukin 1 receptor associated kinase 4)
- TLR1 (toll like receptor 1)
- LRRC14 (leucine rich repeat containing 14)
- IRF7 (interferon regulatory factor 7)
- NKIRAS2 (NFKB inhibitor interacting Ras like 2)
- IKBIP (IKBKB interacting protein)
- RPS6KA1 (ribosomal protein S6 kinase A1)
- RPS6KA5 (ribosomal protein S6 kinase A5)
- SOCS1 (suppressor of cytokine signaling 1)
- IRAK3 (interleukin 1 receptor associated kinase 3)
- VRK3 (VRK serine/threonine kinase 3)
- MEF2C (myocyte enhancer factor 2C)
- MAP3K1 (mitogen-activated protein kinase kinase kinase 1)
- MAP2K4 (mitogen-activated protein kinase kinase 4)
- NLRC5 (NLR family CARD domain containing 5)
- RPS6KA2 (ribosomal protein S6 kinase A2)
- UBA52 (ubiquitin A-52 residue ribosomal protein fusion product 1)
- MAPKAPK2 (MAPK activated protein kinase 2)
- USP14 (ubiquitin specific peptidase 14)
- MAPK8 (mitogen-activated protein kinase 8)
- UBE2D3 (ubiquitin conjugating enzyme E2 D3)
- BPI (bactericidal permeability increasing protein)
- DNM1 (dynamin 1)
- MAP3K8 (mitogen-activated protein kinase kinase kinase 8)
- TLR6 (toll like receptor 6)
- HOXC13 (homeobox C13)
- MAP2K1 (mitogen-activated protein kinase kinase 1)
- AGER (advanced glycosylation end-product specific receptor)
- TIFA (TRAF interacting protein with forkhead associated domain)
- JUN (Jun proto-oncogene, AP-1 transcription factor subunit)
- MEF2A (myocyte enhancer factor 2A)
- IRAK2 (interleukin 1 receptor associated kinase 2)
- USP18 (ubiquitin specific peptidase 18)
- KCNH8 (potassium voltage-gated channel subfamily H member 8)
- GDNF (glial cell derived neurotrophic factor)
- SARM1 (sterile alpha and TIR motif containing 1)
- TICAM1 (TIR domain containing adaptor molecule 1)
- NOD1 (nucleotide binding oligomerization domain containing 1)
- SKP1 (S-phase kinase associated protein 1)
- PPP2R1A (protein phosphatase 2 scaffold subunit Aalpha)
- SIGIRR (single Ig and TIR domain containing)
- DNM2 (dynamin 2)
- DUSP7 (dual specificity phosphatase 7)
- DUSP6 (dual specificity phosphatase 6)
- ITGAM (integrin subunit alpha M)
- FOS (Fos proto-oncogene, AP-1 transcription factor subunit)
- NOD2 (nucleotide binding oligomerization domain containing 2)
- ECSIT (ECSIT signaling integrator)
- APP (amyloid beta precursor protein)
- MAPK9 (mitogen-activated protein kinase 9)
- SAA2 (serum amyloid A2)
- UBE2D2 (ubiquitin conjugating enzyme E2 D2)
- PTPN11 (protein tyrosine phosphatase non-receptor type 11)
- TANK (TRAF family member associated NFKB activator)
- S100A8 (S100 calcium binding protein A8)
- PPP2CA (protein phosphatase 2 catalytic subunit alpha)
- DUSP3 (dual specificity phosphatase 3)
- BTRC (beta-transducin repeat containing E3 ubiquitin protein ligase)
- PPP2CB (protein phosphatase 2 catalytic subunit beta)
- FGB (fibrinogen beta chain)
- NDUFA2 (NADH:ubiquinone oxidoreductase subunit A2)
- DUSP4 (dual specificity phosphatase 4)
- S100A12 (S100 calcium binding protein A12)
- TBK1 (TANK binding kinase 1)
- MAPK7 (mitogen-activated protein kinase 7)
- MAPK3 (mitogen-activated protein kinase 3)
- MAPK10 (mitogen-activated protein kinase 10)
- FADD (Fas associated via death domain)
- RIPK1 (receptor interacting serine/threonine kinase 1)
- RPS27A (ribosomal protein S27a)
- CUL1 (cullin 1)
- ITGB2 (integrin subunit beta 2)
- FGG (fibrinogen gamma chain)
- UBB (ubiquitin B)
- RPS6KA3 (ribosomal protein S6 kinase A3)
- RELA (RELA proto-oncogene, NF-kB subunit)
- TLR4 (toll like receptor 4)
- TAB2 (TGF-beta activated kinase 1 (MAP3K7) binding protein 2)
- TNIP2 (TNFAIP3 interacting protein 2)
- TP53 (tumor protein p53)
- TLR2 (toll like receptor 2)
- MAP2K7 (mitogen-activated protein kinase kinase 7)
- IKBKB (inhibitor of nuclear factor kappa B kinase subunit beta)
- RIPK2 (receptor interacting serine/threonine kinase 2)
- LY96 (lymphocyte antigen 96)
- UBE2V1 (ubiquitin conjugating enzyme E2 V1)
- PTPN4 (protein tyrosine phosphatase non-receptor type 4)
- IKBKE (inhibitor of nuclear factor kappa B kinase subunit epsilon)
- NLRX1 (NLR family member X1)
- LY86 (lymphocyte antigen 86)
- MAP2K6 (mitogen-activated protein kinase kinase 6)
- CD180 (CD180 molecule)
- S100B (S100 calcium binding protein B)
- NFKB1 (nuclear factor kappa B subunit 1)
- IKBKG (inhibitor of nuclear factor kappa B kinase regulatory subunit gamma)
- TAB1 (TGF-beta activated kinase 1 (MAP3K7) binding protein 1)
- TRAF3 (TNF receptor associated factor 3)
- MAPK1 (mitogen-activated protein kinase 1)
- CASP8 (caspase 8)
- NFKBIA (NFKB inhibitor alpha)
- S100A1 (S100 calcium binding protein A1)
- MAP3K7 (mitogen-activated protein kinase kinase kinase 7)
- TAB3 (TGF-beta activated kinase 1 (MAP3K7) binding protein 3)
- IRF3 (interferon regulatory factor 3)
- ALPK1 (alpha kinase 1)
- PLCG2 (phospholipase C gamma 2)
